15-hydroxy-5,8,11,13-eicosatetraenoic acid
Homo sapiens, Harmonizome dataset CTD Gene-Chemical Interactions

Link: http://ctdbase.org/detail.go?type=chem&acc=C025984
Set type: chemical
Association: gene-chemical associations by manual literature curation
Measurement: association by literature curation

Genes (16):
UGT1A1, UGT1A10, KCNC4, KCNB1, HGF, KCNA5, UGT2B7, UGT1A3, EGF, NFKBIA, UGT1A9, UGT1A4, ALOX5, PRKCA, ALOX15, PPARD
